Organism: Homo sapiens
Source: Harmonizome dataset CTD Gene-Chemical Interactions
Set type: chemical
Association: gene-chemical associations by manual literature curation
Measurement: association by literature curation

Genes (72):
- ADIPOQ (adiponectin, C1Q and collagen domain containing)
- AGT (angiotensinogen)
- AKT1 (AKT serine/threonine kinase 1)
- BACH1 (BTB domain and CNC homolog 1)
- BCL2L1 (BCL2 like 1)
- CASP3 (caspase 3)
- CASP8 (caspase 8)
- CASP9 (caspase 9)
- CAT (catalase)
- CCS (copper chaperone for superoxide dismutase)
- CEACAM1 (CEA cell adhesion molecule 1)
- COL2A1 (collagen type II alpha 1 chain)
- COX4I1 (cytochrome c oxidase subunit 4I1)
- CSF1 (colony stimulating factor 1)
- CXCL10 (C-X-C motif chemokine ligand 10)
- CXCL8 (C-X-C motif chemokine ligand 8)
- CYP1A1 (cytochrome P450 family 1 subfamily A member 1)
- EGR1 (early growth response 1)
- FASLG (Fas ligand)
- HMGB1 (high mobility group box 1)
- HMOX1 (heme oxygenase 1)
- HMOX2 (heme oxygenase 2)
- HPX (hemopexin)
- ICAM1 (intercellular adhesion molecule 1)
- IFNG (interferon gamma)
- IGF1 (insulin like growth factor 1)
- IGFBP3 (insulin like growth factor binding protein 3)
- IL10 (interleukin 10)
- IL18 (interleukin 18)
- IL1B (interleukin 1 beta)
- IL2 (interleukin 2)
- IL4 (interleukin 4)
- IL6 (interleukin 6)
- MAPK1 (mitogen-activated protein kinase 1)
- MAPK3 (mitogen-activated protein kinase 3)
- MAPK8 (mitogen-activated protein kinase 8)
- MMP1 (matrix metallopeptidase 1)
- MMP13 (matrix metallopeptidase 13)
- MMP3 (matrix metallopeptidase 3)
- MPO (myeloperoxidase)
- MTF1 (metal regulatory transcription factor 1)
- NCF1 (neutrophil cytosolic factor 1)
- NDUFB8 (NADH:ubiquinone oxidoreductase subunit B8)
- NFE2L2 (NFE2 like bZIP transcription factor 2)
- NFKBIA (NFKB inhibitor alpha)
- NOS2 (nitric oxide synthase 2)
- NOS3 (nitric oxide synthase 3)
- PARP1 (poly(ADP-ribose) polymerase 1)
- PDGFB (platelet derived growth factor subunit B)
- PECAM1 (platelet and endothelial cell adhesion molecule 1)
- PTEN (phosphatase and tensin homolog)
- PTGES (prostaglandin E synthase)
- PTGS2 (prostaglandin-endoperoxide synthase 2)
- RELA (RELA proto-oncogene, NF-kB subunit)
- SLC25A1 (solute carrier family 25 member 1)
- SLC25A10 (solute carrier family 25 member 10)
- SLC25A19 (solute carrier family 25 member 19)
- SLC25A20 (solute carrier family 25 member 20)
- SLC35B2 (solute carrier family 35 member B2)
- SOD2 (superoxide dismutase 2)
- SOD3 (superoxide dismutase 3)
- SRC (SRC proto-oncogene, non-receptor tyrosine kinase)
- STAT1 (signal transducer and activator of transcription 1)
- STAT3 (signal transducer and activator of transcription 3)
- THBD (thrombomodulin)
- TNF (tumor necrosis factor)
- TNFRSF11B (TNF receptor superfamily member 11b)
- TNFRSF1A (TNF receptor superfamily member 1A)
- TP53 (tumor protein p53)
- UQCRC1 (ubiquinol-cytochrome c reductase core protein 1)
- VCAM1 (vascular cell adhesion molecule 1)
- VEGFA (vascular endothelial growth factor A)

Gene list: cobaltiprotoporphyrin
Link: http://ctdbase.org/detail.go?type=chem&acc=C007095
